Organism: Homo sapiens
Source: GenCC gene-disease validity submissions

Genes (1):
- IFT74 (intraflagellar transport 74): limited (unknown, Labcorp Genetics (formerly Invitae)) PMID:29068549 PMID:33770252

Disease: spermatogenic failure 58
Identifier: MONDO:0030463
